microRNA set: GO0033558 protein deacetylase activity
Species: Homo sapiens
Database: miEAA, miRWalk GO mature

microRNAs (33):
hsa-let-7c-5p, hsa-miR-1-3p, hsa-miR-124-3p, hsa-miR-128-3p, hsa-miR-132-3p, hsa-miR-138-5p, hsa-miR-140-5p, hsa-miR-145-5p, hsa-miR-149-5p, hsa-miR-17-5p, hsa-miR-181a-5p, hsa-miR-181b-5p, hsa-miR-181c-5p, hsa-miR-192-5p, hsa-miR-199a-5p, hsa-miR-215-5p, hsa-miR-216a-5p, hsa-miR-217-5p, hsa-miR-22-3p, hsa-miR-24-3p, hsa-miR-29b-3p, hsa-miR-30a-5p, hsa-miR-30c-5p, hsa-miR-331-3p, hsa-miR-34a-5p,
hsa-miR-365a-3p, hsa-miR-449a, hsa-miR-449b-5p, hsa-miR-615-3p, hsa-miR-671-5p, hsa-miR-7-5p, hsa-miR-9-5p, hsa-miR-92a-3p
